Organism: Homo sapiens
Source: ChEA3 tissue library, skin
Content: genes co-expressed with the factor in samples of this tissue

Co-expressed genes (300):
ZNF829, ZNF726, FAM221A, CA5A, RP5-1000K24.2, CCDC150, KIR3DX1, MTFMT, FCAR, SAG, RP11-586D19.1, GEMIN6, AC073065.3, ABCC13, ZNF556, NPFFR1, FRRS1L, PSPN, NLRP12, ZFP14, ZNF677, MORN3, GABPB2, ZNF665, PRR19,
SLC71A3P, ZNF382, NCMAP, CDC20B, RIMS2, C5AR2, ZNF774, CHRNA7, PSMG4, DRAXIN, BCL2L15, POU5F1B, PTCHD1, MOBP, RP11-307A17.2, ZNF713, PPP5D1P, ACBD7, HAMP, RP11-44F14.1, GEMIN2, CFAP92, TCF23, CTRC, ZBTB8B,
WBP2NL, CD300LG, ADH4, CRX, TPTE2P2, CEP76, ZNF383, ART4, PPIG, MYT1L, AK7, TRIM58, ETFBKMT, CYP1A2, GLB1L3, ZKSCAN3, EIF4E, RP11-58E21.1, CLNK, FAM9C, ABHD1, MRPS17P1, DZANK1, NUGGC, LRRC74B,
ZNF599, PLEKHD1, TERB1, PTGES3L, CCDC198, AC110926.4, HMGB1P8, SLC26A8, ZNF396, TSLIG3C, ZNF345, WDR31, FAM74A4, CTC-281F24.3, SLC47A1, LRRC57, CTD-2521M24.4, PDE4C, HCAR1, ZNF674, CEACAM22P, HDIP1, SLC60A2, MEFV, ACKR2,
ATP1A4, SLC11A1, CTCFL, SRRM1, CATSPERG, LIPT1, OLA1P2, CHST6, SLC28A2, SCN3B, TMEM78, ZNF793, KIF6, SPMIP5, MANSC1, CIBAR1P2, PKD1L2, RP11-290L7.5, MCF2L2, DHODH, LINC02898, SCAI, KLB, SCIMP, SPIB,
ZNF169, FAM186A, UNC13C, EYS, KCNA7, EAF1, ZNF554, SLC36A2, F2RL3, FAM153B, TOGARAM2, LDHAL6CP, RP11-169L17.3, PABIR3, CYP17A1, SPATA6L, LRIG2, TMEM213, EXOSC6, TMC2, LYRM7, CFAP68, OR51E2, TTC16, LRTOMT,
BEND2, SULT2A1, DGKB, SSTR2, DNAJC5B, STRC, CGAS, RFFL, POLN, FUT1, MPIG6B, VSIG1, ZNF154, PIWIL1, ZNF548, RP11-286N22.8, LGSN, BCO2, SLC19A3, SLC52A1, RORB, RASGRP3, CYP3A43, ZNF385C, ADGRD2,
KLRK1, RPS6KA5, WNT9B, UBE2B, TLR10, MPLKIP, ST18, ASB18, SEH1L, RP11-15G8.1, GLIPR1L2, SFT2D3, THUMPD1, C4orf36, ZBTB8A, ZNG1F, CRYBB2P1, ANKRD62, AP006285.1, AP006285.2, RPLP0P2, ZBTB25, TMBIM4, ZNF785, SLC19A4P,
TMEM266, NMNAT1, ZNF431, SPC25, ST8SIA5, PPIL3, KLHL26, SLC25A30, RP1-274L7.4, ZNF660, CA13, AC156455.2, A1BG, NKAP, TLL2, ABHD18, FAM227A, RAB21, AP4S1, IL12RB1, HTRA4, MSANTD1, ENAM, USHBP1, CCDC144CP,
TMPRSS12, CDH7, RNF125, RP11-77H9.1, ANKRD30B, IZUMO2, RP11-153M7.3, TECRL, SNIP1, PRR27, IZUMO1, POLR1G, FBXL18, C2orf92, PDZD7, FFAR4, SLC25A16, LSM11, AGBL4, SIGLEC11, TFPI, LIX1, YTHDF2, XKR9, KCNV1,
RP11-809N15.3, RSPH3, SUMO1, PDCD6IPP2, MGAT4C, FHIT, SV2C, WHAMM, LINC02210, AGXT, FUT9, ZIM3, CTB-134H23.3, PCDH11Y, ACADL, MAPT, TMEM105, SYCP1, SMIM14, ASB4, ZNF835, SLC35E3, TRAPPC2, EFCAB11, AL590762.6,
ZNF620, DACT3, FCRL2, SVOP, RP11-30L15.4, ZIK1P1, CMB9-22P13.1, TRIM73, AC016712.1, DIRAS2, CCDC62, UPB1, ZNF430, TSLIG1, RP11-1016B18.1, LUZP2, METTL2B, RAB3D, YWHAQP5, STARD8, RAB6D, KLF2P4, TMEM116, HYPK, ZNF675

Transcription factor: GMEB1 (glucocorticoid modulatory element binding protein 1)
